Organism: Xenopus laevis
Source: Alliance of Genome Resources disease annotations
Evidence codes: IEA electronic annotation

Associated genes (2):
- mmp14.L (matrix metallopeptidase 14 L homeolog): implicated via orthology, IEA based on MMP14 (Hsa)
- mmp14.S (matrix metallopeptidase 14 S homeolog): implicated via orthology, IEA based on MMP14 (Hsa)

Disease: Winchester syndrome
A syndrome that is characterized by a loss of bone tissue particularly in the hands and feet.
Identifier: DOID:0080696
Synonyms: MMP14-RELATED CONDITION; Winchester disease; Winchester-Grossman disease; Winchester-Grossman syndrome; WNCHRS
Parent terms: is a osteoporosis; is a syndrome; is a Osteolysis; is a Growth Disorders; is a Contracture; is a Multiple Abnormalities; is a Corneal Opacity
